Cd164
Mus musculus, miEAA, NPInter mature

microRNAs (14):
mmu-miR-708-3p mmu-miR-664-3p mmu-miR-1961 mmu-miR-376b-3p mmu-miR-98-5p mmu-miR-3474 mmu-miR-490-3p mmu-miR-703 mmu-miR-742-3p mmu-miR-494-3p mmu-miR-376c-3p mmu-miR-374b-3p mmu-miR-713 mmu-miR-1897-3p
